Life stage: 407 min post first-cleavage Ce
Species: Caenorhabditis elegans
Database: WormBase development annotations
Description: The time period encompassing the 407th minute post first cleavage at 20 Centigrade with respect to Sulston's lineage tree.
Identifier: WBls:0000518
Parent terms: is a occurrent; is a C. elegans life stage occurring during comma embryo; part of comma embryo Ce

Genes expressed at this stage: WBPaper00040986 (56):
madf-10, elt-1, C25D7.10, ceh-16, egl-27, rbm-26, sdz-28, mab-5, lin-39, alr-1, glp-1, nhr-68, cnd-1, F21D5.9, saeg-2, ttx-3, moe-3, myrf-2, ceh-43, mnm-2, tbx-8, attf-4, zip-8, nhr-69, pal-1,
tps-2, nhr-25, ceh-21, dsl-1, pgp-3, elt-6, unc-130, fkh-4, ama-1, nhr-49, eor-1, pha-4, C50F7.5, cdc-5L, nhr-171, lsy-27, ges-1, cep-1, nhr-23, ceh-6, egl-5, gadr-1, swsn-7, ceh-41, dhhc-10,
lin-26, nfyb-1, die-1, rad-54.L2, sup-37, R144.3
